Set: extrinsic component of plasma membrane
Species: Homo sapiens
Database: Harmonizome dataset COMPARTMENTS Curated Protein Localization Evidence Scores
Description: The component of a plasma membrane consisting of gene products and protein complexes that are loosely bound to one of its surfaces, but not integrated into the hydrophobic region. (Gene Ontology, GO_0019897)
Set type: cellular component
Association: protein-cellular component associations by integrating evidence from manual literature curation
Measurement: association by literature curation

Genes (92):
CYLD CDK16 RAC1 GNB1 TGM3 FES FER FCN1 GNG5 SNX18 STOML2 GNAS TIAM1 GNAT2 NLRP10 CUBN SNX9 ALOX15 RACGAP1 S100A6 SNX5 APC2 GNA15 IQGAP1 FERMT2
USP8 GNGT2 SCUBE1 CYTH3 ESYT3 EEA1 CDH1 GNB2 CTNNB1 AAK1 JUP DNAJA3 GCOM1 CYTH1 HCK ESYT2 PLG SERPINE2 CRIPTO EPN3 CAV2 ERRFI1 CTNNA1 SYTL1 SYTL2
GNG3 FARP1 CDH2 GNAO1 GNAI1 GNAT1 GNAT3 PCSK9 GNAZ GNA13 GNA12 GNG2 GNAI3 DLG4 GNAQ GNA11 GNAL GNA14 GNAI2 ST14 GNGT1 RS1 ARSA GNG7 APOE
MFGE8 RGS11 S100A10 RGS9 RGS7 RGS6 GNG4 GNG8 H2BC1 DTNA GNG13 GNG12 GNG11 GNG10 NUMB ANXA2 CNR2
